# Chloracne

Organism: Homo sapiens
Source: Rat Genome Database disease ontology annotations
Evidence codes: EXP inferred from experiment

ACNE-like skin eruptions caused by exposure to CHLORINE-containing compounds. Exposure can be by inhalation, ingestion, or through the skin. Chloracne is often seen in people who have occupational contact with chlorinated pesticides, wood preservatives, and sealants.

Genes annotated directly (33):
- AHNAK (AHNAK nucleoprotein): EXP from CTD PMID:17101203
- ANKRD55 (ankyrin repeat domain 55): EXP from CTD PMID:17101203
- BTG2 (BTG anti-proliferation factor 2): EXP from CTD PMID:17101203
- CD28 (CD28 molecule): EXP from CTD PMID:17101203
- CDK6 (cyclin dependent kinase 6): EXP from CTD PMID:17101203
- CDKN1B (cyclin dependent kinase inhibitor 1B): EXP from CTD PMID:17101203
- CREM (cAMP responsive element modulator): EXP from CTD PMID:17101203
- CX3CR1 (C-X3-C motif chemokine receptor 1): EXP from CTD PMID:17101203
- CYCS (cytochrome c, somatic): EXP from CTD PMID:17101203
- EGFR (epidermal growth factor receptor): EXP from CTD PMID:21237254
- EPPK1 (epiplakin 1): EXP from CTD PMID:17101203
- FRMD3 (FERM domain containing 3): EXP from CTD PMID:17101203
- GADD45A (growth arrest and DNA damage inducible alpha): EXP from CTD PMID:17101203
- GSTM1 (glutathione S-transferase mu 1): EXP from CTD PMID:17101203
- GSTM3 (glutathione S-transferase mu 3): EXP from CTD PMID:17101203
- HBA1 (hemoglobin subunit alpha 1): EXP from CTD PMID:17101203
- HBA2 (hemoglobin subunit alpha 2): EXP from CTD PMID:17101203
- HBB (hemoglobin subunit beta): EXP from CTD PMID:17101203
- HBD (hemoglobin subunit delta): EXP from CTD PMID:17101203
- HBG1 (hemoglobin subunit gamma 1): EXP from CTD PMID:17101203
- INTS13 (integrator complex subunit 13): EXP from CTD PMID:17101203
- ITGB2 (integrin subunit beta 2): EXP from CTD PMID:17101203
- KRT17 (keratin 17): EXP from CTD PMID:21237254
- NT5C3A (5'-nucleotidase, cytosolic IIIA): EXP from CTD PMID:17101203
- OSM (oncostatin M): EXP from CTD PMID:17101203
- PTGER4 (prostaglandin E receptor 4): EXP from CTD PMID:17101203
- RAB11A (RAB11A, member RAS oncogene family): EXP from CTD PMID:17101203
- RPA1 (replication protein A1): EXP from CTD PMID:17101203
- RSU1 (Ras suppressor protein 1): EXP from CTD PMID:17101203
- SERPINB9 (serpin family B member 9): EXP from CTD PMID:17101203
- TGM1 (transglutaminase 1): EXP from CTD PMID:21237254
- TOB1 (transducer of ERBB2, 1): EXP from CTD PMID:17101203
- ZNF683 (zinc finger protein 683): EXP from CTD PMID:17101203

Identifier: DOID:9001341
Synonyms: Chlorine Acne
Parent terms: is a Acneiform Eruptions
